# glutamate-cysteine ligase activity

Organism: Dictyostelium discoideum
Source: Gene Ontology annotations
Aspect: molecular function
Evidence codes: IBA biological aspect of ancestor; IEA electronic annotation; IMP mutant phenotype; ISS sequence or structural similarity

Catalysis of the reaction: L-cysteine + L-glutamate + ATP = L-gamma-glutamyl-L-cysteine + ADP + 2 H+ + phosphate.

Genes annotated directly (1):
- gcsA (gamma glutamylcysteine synthetase): enables, IMP PMID:15993406; IEA; IBA; ISS PMID:15993406

Identifier: GO:0004357
Parent terms: is a acid-amino acid ligase activity
